Organism: Homo sapiens
Source: MSigDB 2026.2.Hs, GO biological process

Members (5):
- LRPPRC (leucine rich pentatricopeptide repeat containing)
- PDE12 (phosphodiesterase 12)
- PNPT1 (polyribonucleotide nucleotidyltransferase 1)
- SLIRP (SRA stem-loop interacting RNA binding protein)
- SUPV3L1 (Suv3 like RNA helicase)

Gene list: GOBP_MITOCHONDRIAL_MRNA_CATABOLIC_PROCESS
mitochondrial mRNA catabolic process
Exact source: GO:0000958
